Regulator (lncRNA or gene): CamK-A
Species: Homo sapiens
Database: LncTarD

Positively regulated targets (1):
- NFKB1 (nuclear factor kappa B subunit 1): Cancer, tumor microenvironment remodeling(+);macrophage recruitment(+);angiogenesis(+);cancer progression(+); PMID 30220561

Targets, other relation (2):
- PNCK (pregnancy up-regulated nonubiquitous CaM kinase): Cancer, interact with protein, tumor microenvironment remodeling(+);macrophage recruitment(+);angiogenesis(+);cancer progression(+); PMID 30220561
- NFKBIA (NFKB inhibitor alpha): Cancer, interact with protein, tumor microenvironment remodeling(+);macrophage recruitment(+);angiogenesis(+);cancer progression(+); PMID 30220561
